GABRE (Homo sapiens): relations recorded in MSigDB transcription factor motif sets

GABRE has its expression controlled by FOXA1; FOXI1; FOXJ1; FOXO4; MAZ; SMAD3; TCF3.